Set: Vaccinia virus Ankara Interleukin-1 beta receptor
Species: Homo sapiens
Database: Enrichr library Virus-Host PPI P-HIPSTer 2020
Set type: human proteins that interact, or are predicted to interact, with a virus or viral protein
Resource: http://phipster.org/

Genes (170):
ADAMTSL1, CD84, ALPK2, SIRPB2, CDH1, CD7, HMCN2, HEPACAM, SFN, VEGFA, CADM2, A1BG, TTN, SIGLEC6, NTM, FCRL1, KIR3DL2, EPHA4, PSG5, DIAPH1, KIR2DL1, VSIG4, SRC, MXRA8, YWHAH,
UNC5C, CD8A, JAM2, TRGV3, ITGB1, OPCML, PSMD4, LILRB1, ARRB2, BAG3, MYBPC2, IL1R2, IGF1R, ADRB2, PALLD, IGFBP7, IL1B, HHLA2, CTNNB1, TTR, FASLG, TMIGD1, STAT1, LSAMP, FLT3LG,
PSG8, BRCA1, PSG3, PSG2, B2M, PSG4, MERTK, HLA-C, YWHAG, FGF7, LILRB5, MYBPC3, PTPRB, VSIG10, FLNC, CUL1, CEACAM6, MSN, ITGA4, MYBPC1, PSG9, TCAP, FGF22, CADM3, UBD,
APP, IL1RAPL1, PSG11, CD4, LILRB2, FCRLA, NPM1, LUM, IGDCC3, LINGO3, PDGFRA, TP53, HSPG2, FLNA, IL1RAPL2, GRB2, EGFR, YWHAE, FN1, FGF17, YWHAZ, ALPK3, NXPE4, EZR, HSPA5,
FGFRL1, CEACAM4, TIE1, PXDN, ATM, DSCAM, ELAVL1, CEACAM19, NID2, EP300, MYOM1, IL1RAP, VSTM2L, CEACAM21, TARM1, TRA, CRTAM, VEGFB, HLA-DMA, SMAD3, LINGO1, MYBPHL, LAIR2, EVL, CEACAM1,
SLAMF6, KIR3DS1, ARHGEF4, NCR1, SIGLECL1, VCAM1, NRG1, IL7R, CEACAM16, ROBO3, EPHA6, EPHA7, SIGLEC8, PFAS, YWHAB, SPEG, HMCN1, FGFR4, PSG6, KIR3DL1, VARS1, PGF, LILRB4, TRB, ROR2,
KAZALD1, PTPRC, NID1, YWHAQ, UBC, IGSF5, CRLF1, SRPK2, BTNL3, SIGLEC1, IL40, JAM3, STAT3, CD200R1, BTLA, PLXNA3, ADGRA3, CSNK2A1, CLMP, CRLF2
